Organism: Homo sapiens
Source: Harmonizome dataset DISEASES Curated Gene-Disease Association Evidence Scores
Set type: disease
Association: gene-disease associations by integrating evidence from manual literature curation
Measurement: association by literature curation

Genes (27):
ABCA4, APOE, ASPM, BEST1, C2, C3, C9, CETP, CFB, CFH, CFHR2, CFHR4, CFHR5, CFI, CST3, CX3CR1, ELOVL4, ERCC6, F13B, FBLN5, HMCN1, HTRA1, LIPC, MAP2, RAX2,
TIMP3, TLR4

Gene list: degeneration of macula and posterior pole
